# hsa-miR-329-3p

Organism: Homo sapiens
Source: ENCORI (starBase), predicted sites supported by Argonaute CLIP-seq

Targets (2308):
AAK1, AAMP, ABCC5, ABCD3, ABCG1, ABHD2, ABI2, ABL1, ABL2, ABLIM1, AC009133.6, AC009879.3, AC020915.4, AC026954.2, AC068547.1, AC068831.6, AC068946.2, AC073508.2, AC091167.2, AC093512.2, AC104452.1, AC118553.2, AC132217.2, ACER2, ACER3,
ACOX1, ACP1, ACSL3, ACSL4, ACSL6, ACTN1, ACTR1A, ACTR3, ACVR1B, ACVR2B, ADAMTS1, ADAMTS4, ADAMTS9, ADAR, ADCY1, ADCY2, ADCY6, ADCY9, ADCYAP1, ADCYAP1R1, ADD1, ADGRF5, ADGRG6, ADIPOR1, ADIPOR2,
ADK, ADO, ADPGK, ADPRH, ADRB1, AFDN, AFF1, AFF3, AFF4, AGAP3, AGL, AGO1, AGO2, AGPAT5, AGPS, AGRN, AHCTF1, AHCYL2, AHNAK, AHRR, AIF1L, AJUBA, AK3, AK4, AK5,
AKAP11, AKAP13, AKAP5, AKAP8, AKIRIN1, AKT2, AL049844.1, AL096711.2, AL121594.1, AL135905.2, AL157392.5, AL391628.1, ALCAM, ALDH1A2, ALDH1A3, ALDH1L2, ALDH5A1, ALDOA, ALG11, ALKBH5, ALYREF, AMER2, AMIGO2, AMMECR1, AMMECR1L,
AMOT, AMOTL1, AMPD3, AMT, ANGPTL2, ANKFY1, ANKIB1, ANKLE1, ANKLE2, ANKRD17, ANKRD40, ANKRD49, ANKRD50, ANKRD52, ANKS6, ANO6, ANP32E, ANTXR1, AP1G1, AP2B1, AP2S1, AP3D1, AP3M2, API5, APLP2,
APMAP, APPL2, AQP3, AQP4, AQR, ARF1, ARF3, ARFGAP1, ARFGAP2, ARFGEF1, ARFGEF2, ARHGAP12, ARHGAP19, ARHGAP21, ARHGAP35, ARHGEF10, ARHGEF6, ARID1A, ARID3A, ARID3B, ARID4B, ARID5B, ARIH1, ARL2BP, ARL4C,
ARL5A, ARL5B, ARL8A, ARL8B, ARMC1, ARMC8, ARMC9, ARMCX5-GPRASP2, ARMCX6, ARNT, ARNT2, ARPP19, ARVCF, ASAH2, ASAH2B, ASAP1, ASB1, ASB13, ASCC3, ASH1L, ASPH, ASPNAT, ASXL1, ATAD1, ATF2,
ATF6, ATF7IP, ATG10, ATG9A, ATL2, ATM, ATMIN, ATOSB, ATP11A, ATP13A3, ATP1B3, ATP2A2, ATP2B4, ATP5MC1, ATP5MC2, ATP5MJ, ATP6AP2, ATP6V0B, ATP6V0D1, ATP6V1A, ATP6V1C1, ATP8B1, ATP8B2, ATP9A, ATPAF1,
ATXN1, ATXN1L, ATXN7, ATXN7L3, ATXN7L3B, AURKA, AVL9, AXIN2, AZI2, B3GNT9, B4GALT1, B4GALT5, B4GALT6, BACH1, BACH2, BAHCC1, BAHD1, BAZ2A, BCAR1, BCL2L13, BCL2L2-PABPN1, BCL6, BCL7A, BCL9L, BCLAF1,
BCOR, BEX4, BGN, BHLHE40, BICD1, BICRA, BICRAL, BIRC5, BLCAP, BLOC1S5-TXNDC5, BMERB1, BMF, BMI1, BMPR1A, BMPR2, BPNT2, BRD1, BRD10, BRD3, BRD4, BRD9, BRI3BP, BRMS1L, BRWD1, BRWD3,
BSDC1, BTBD3, BTBD7, BTBD9, BTG2, BTLA, BTRC, C12orf76, C19orf25, C1GALT1, C1GALT1C1, C1orf216, C21orf91, C2CD2, C4orf46, C5orf24, C6orf120, C8orf33, CAB39, CABLES1, CABLES2, CACNA2D1, CACNB2, CACNG8, CACYBP,
CADM2, CADM3, CADPS2, CALM1, CALU, CAMK2D, CAMSAP2, CANX, CAPRIN1, CAPZB, CARD10, CARD11, CARD8, CARF, CASK, CASP2, CASP3, CAV2, CBFB, CBL, CBX1, CBX2, CBX3, CBX5, CBX8,
CCDC124, CCDC137, CCDC174, CCDC186, CCDC28A, CCDC6, CCDC68, CCDC85A, CCDC88C, CCDC90B, CCN2, CCND1, CCND2, CCNF, CCNT1, CCNT2, CCNY, CCP110, CCSAP, CCT6A, CD164, CD2AP, CD47, CD59, CDC14A,
CDC14B, CDC25B, CDC42, CDC42EP1, CDC42SE2, CDC50A, CDC50B, CDC6, CDC73, CDCA3, CDCA4, CDCA5, CDH1, CDH13, CDIN1, CDK12, CDK19, CDK2AP2, CDK5R1, CDK6, CDKL2, CDKN1A, CDR2L, CDS2, CDV3,
CEBPB, CELF1, CELF2, CEMIP2, CENPI, CENPX, CEP164, CEP170, CEP170B, CEP350, CEP43, CEP85L, CERK, CERS5, CFAP97, CFLAR, CGGBP1, CHAC1, CHAMP1, CHD2, CHD7, CHIC1, CHKA, CHML, CHMP1B,
CHMP7, CHRDL1, CHRM3, CHST15, CHST3, CHTOP, CHUK, CIAO2A, CIAPIN1, CIRBP, CISD1, CISD2, CLASP1, CLASP2, CLCC1, CLCN5, CLCN7, CLDND1, CLEC16A, CLIP1, CLN6, CLN8, CLSTN1, CLSTN3, CLTC,
CMTM4, CMTM6, CMTM7, CMTR2, CNKSR3, CNNM1, CNOT2, CNOT6, CNOT6L, CNOT9, CNR1, CNST, COG3, COIL, COL11A1, COL12A1, COL2A1, COL8A1, COL9A3, COPRS, COPS7B, COQ8A, CORO1C, CPA4, CPEB4,
CPLX2, CPNE8, CPSF6, CREB1, CREB5, CREBRF, CREBZF, CREM, CRIM1, CRIP2, CRISPLD2, CRKL, CRLF3, CRNKL1, CRTAP, CRY2, CSNK1D, CSNK1E, CSNK1G1, CSNK1G3, CSNK2A1, CSRNP3, CTBP1, CTC1, CTDSP2,
CTDSPL, CTNND1, CTTN, CUL2, CUX1, CXADR, CXCL12, CXCL2, CXCL6, CXCR4, CYB561, CYB5D1, CYCS, CYFIP1, CYLD, CYP1B1, CYP26B1, CYP51A1, CYRIB, DAAM1, DAB2IP, DAD1, DAG1, DAPK1, DAZAP2,
DBNL, DCAF12, DCAF16, DCAF5, DCAF7, DCBLD1, DCBLD2, DCLK1, DCP2, DCTN4, DCUN1D3, DDB1, DDHD1, DDI2, DDIT4, DDX5, DDX51, DDX6, DEK, DENND1A, DENND4C, DENND5B, DENR, DERL1, DESI2,
DFFA, DGCR2, DHCR24, DHX33, DICER1, DIDO1, DIRAS1, DIRAS2, DKK3, DLAT, DLC1, DLG1, DLG2, DLST, DLX1, DMTN, DMXL1, DNAJB1, DNAJB11, DNAJB9, DNAJC21, DNAJC24, DNAJC5, DNAJC6, DNM3,
DNMT3B, DOC2A, DOCK1, DOHH, DOK6, DPH1, DPM2, DPY19L3, DPYSL2, DPYSL3, DROSHA, DSC2, DSEL, DSG2, DSTN, DSTYK, DTD2, DTNA, DTX3L, DTX4, DUSP11, DUSP2, DUSP22, DUSP3, DUSP6,
DVL2, DYM, DYNLL2, DYRK1A, DYRK2, DZIP3, E2F1, E2F3, E2F7, EAF1, EBPL, ECPAS, ECT2, EDARADD, EDEM3, EDRF1, EED, EEF1A1, EEF2K, EFCAB14, EFHD2, EFNA1, EFNA5, EFNB2, EGFL7,
EGLN3, EGR3, EHD4, EID1, EIF2AK3, EIF2S2, EIF3B, EIF4E2, EIF4G1, EIF4H, ELAVL1, ELF4, ELK4, ELL, ELL2, ELOF1, ELOVL6, EMC1, EMC4, EML4, ENAH, ENC1, ENDOG, ENOX2, ENPP4,
ENSA, ENTPD7, EP300, EP400, EPAS1, EPB41, EPB41L3, EPG5, EPHA2, EPHA3, EPHA4, ERBB4, ERBIN, ERC1, ERCC6, ERG28, ERGIC1, ERH, ERI3, ERO1A, ERVK3-1, ESM1, ESR1, ESRRA, ESYT2,
ETF1, ETFDH, ETS1, EVI2A, EXOC3, EXOSC6, EXTL3, EYA4, F11R, FABP1, FABP3, FABP5, FADS1, FAF2, FAM107A, FAM13B, FAM168B, FAM219A, FAM220A, FAM222B, FAM234B, FAM32A, FAM3C, FAM53C, FAM8A1,
FANCL, FAR1, FASTKD1, FAT3, FAXC, FBL, FBN1, FBXL17, FBXL18, FBXL20, FBXO21, FBXO30, FBXO41, FBXO45, FBXO9, FBXW11, FBXW8, FDX1, FEM1B, FEZ2, FGF1, FGF5, FGF9, FGFR3, FHDC1,
FHIP1A, FHIP2A, FHOD1, FILIP1, FKBP1A, FKBP5, FKTN, FLRT2, FLT1, FNBP1, FNDC3B, FNIP1, FOS, FOSB, FOXJ2, FOXJ3, FOXK1, FOXK2, FOXO1, FOXO3, FOXP1, FRMD8, FRMPD4, FRS2, FRYL,
FSTL1, FSTL3, FSTL5, FTO, FUBP1, FUBP3, FUT9, FXR2, FXYD6, FYCO1, FZD10, FZD5, G3BP1, G3BP2, GABARAPL1, GABPB2, GABRB2, GABRB3, GALNT11, GALNT17, GALNT3, GAN, GAP43, GATAD2A, GCLC,
GDA, GDAP1, GDAP2, GDI1, GDI2, GEMIN6, GFOD1, GGA1, GGA2, GID4, GID8, GIGYF1, GIGYF2, GINS1, GIT1, GJA1, GK5, GLCCI1, GLE1, GLOD4, GLUL, GLYCTK, GLYR1, GM2A, GMFB,
GNA11, GNA12, GNAI1, GNAI2, GNAS, GNB4, GOLGA3, GOLGA7B, GOLPH3, GOSR2, GOT1, GPAT3, GPATCH2L, GPCPD1, GPM6B, GPR107, GPR180, GPR63, GPRASP3, GPRC5A, GPRIN1, GPS2, GPT2, GRB2, GRIA2,
GRIK3, GRIN3A, GRIPAP1, GRK3, GRN, GRPEL2, GSE1, GSK3B, GSKIP, GSN, GSPT1, GSPT2, GTF2A1, GTPBP1, GTPBP2, GTPBP4, GXYLT1, GYG2, GYS1, H1-0, H2AZ2, H3-3B, HABP4, HACD2, HACE1,
HAUS2, HDAC7, HDLBP, HEBP1, HECA, HECW2, HELZ, HERC2, HERC3, HERPUD1, HHIP, HIC2, HIF1AN, HIGD1A, HILPDA, HIP1, HIPK1, HIPK2, HIPK3, HK1, HK2, HLF, HMGA2, HMGB2, HMGB3,
HMGN3, HNRNPA2B1, HNRNPA3, HNRNPC, HNRNPD, HNRNPUL2, HOMER2, HOOK1, HOXA3, HOXA5, HOXA9, HOXB3, HOXB7, HOXB8, HOXC11, HPRT1, HS6ST2, HSBP1, HSDL1, HSPA13, HSPA4, HSPA5, HSPB1, HSPB8, HSPH1,
HUWE1, HYCC1, HYCC2, IARS1, IARS2, ID1, ID2, IDH2, IFIT1, IFNAR2, IGF1R, IGF2, IGF2BP1, IGF2BP2, IGF2R, IGFBP2, IGFBP4, IGSF3, IGSF9B, IKBKB, IKZF2, IL21R, IL2RB, IL6ST, ILKAP,
ILRUN, IMPACT, ING5, INHBB, INPP5A, INPP5D, INSIG1, INSIG2, INSR, INTS3, IPMK, IPO5, IPO9, IQGAP1, IQSEC1, IREB2, IRF1, IRF2BP2, IRF2BPL, IRF4, IRF8, IRX3, ISCA1, ISCU, ITGB1BP1,
ITGB3, ITGB8, ITPR1, ITPRID2, ITPRIP, ITSN1, ITSN2, JADE1, JAG1, JAK2, JCAD, JDP2, JPH2, JPH3, JRK, JUNB, JUND, JUP, KALRN, KANSL3, KAT2A, KAT6A, KATNAL1, KAZN, KBTBD11,
KBTBD11-OT1, KBTBD2, KCMF1, KCNA2, KCNA4, KCNC4, KCNJ10, KCNS1, KCTD10, KCTD12, KCTD16, KCTD2, KDELR2, KDM2A, KDM4A, KDM5A, KDM5B, KDM5C, KDM6B, KDM7A, KHDRBS1, KHNYN, KIAA0232, KIAA0408, KIAA1143,
KIAA1549L, KIF13A, KIF1B, KIF1C, KIF2A, KIF3B, KIF3C, KIF5C, KIFC2, KLC1, KLF11, KLF13, KLF6, KLF7, KLHDC10, KLHL2, KLHL28, KLHL3, KLHL42, KLHL5, KLHL9, KMT2D, KMT5B, KPNA4, KPNA5,
KPNB1, KRAS, KRIT1, KSR2, L1CAM, L3MBTL1, LAMP2, LAMTOR3, LAMTOR4, LANCL1, LANCL3, LARP4, LARP4B, LASP1, LATS2, LBH, LBR, LCLAT1, LCOR, LCORL, LDB2, LDB3, LDLR, LDLRAP1, LEMD3,
LETMD1, LFNG, LGI3, LHFPL2, LIFR, LIMD1, LIN52, LIN54, LIPG, LIX1L, LMBR1, LMNB1, LMO2, LMO7, LNPEP, LONRF1, LONRF2, LPAR3, LPCAT1, LPGAT1, LPIN2, LPP, LRFN1, LRIF1, LRP12,
LRP8, LRPAP1, LRRC47, LRRC8A, LSM14A, LSM14B, LTO1, LUC7L2, LUM, LYPD3, LYRM7, LYSMD3, LZTS3, MACC1, MACIR, MACROH2A1, MAD2L1, MADD, MAGT1, MAML1, MAN2A1, MAP1LC3B, MAP2, MAP2K2, MAP2K6,
MAP3K1, MAP3K13, MAP3K2, MAP3K21, MAP3K3, MAP3K7, MAP3K8, MAP4, MAP4K5, MAPK1, MAPK10, MAPK14, MAPK8, MAPK9, MAPKAPK2, MAPRE1, MAPRE2, MARCHF1, MARCHF5, MARF1, MARK3, MAT2A, MAT2B, MATR3, MAX,
MB, MBNL1, MBOAT2, MCAM, MCFD2, MCL1, MCU, MDN1, ME2, MECOM, MECP2, MED13, MED13L, MED15, MED24, MED28, MEF2A, MEF2C, MEF2D, MEGF10, MEGF9, MEIS1, MEIS2, MESD, MET,
METAP1, METTL16, METTL21A, METTL2B, METTL9, MEX3A, MEX3B, MFAP3, MFHAS1, MFSD1, MGAT4A, MGAT5, MGRN1, MID1IP1, MIDN, MIMS1, MINDY2, MKRN1, MLEC, MLLT1, MLLT10, MLLT6, MLXIP, MMGT1, MMS19,
MMS22L, MOB3B, MOBP, MON1B, MON2, MOSMO, MOSPD1, MPC2, MPHOSPH9, MPP2, MPPED2, MPRIP, MRFAP1, MRPL19, MRPS10, MRPS25, MRS2, MSANTD4, MSL1, MTA2, MTAP, MTF1, MTF2, MTHFD1L, MTHFD2,
MTMR2, MTMR6, MTMR9, MTPN, MTSS2, MTURN, MTUS2, MTX3, MUC15, MVB12B, MX1, MXD1, MXD4, MYADM, MYCBP, MYLK, MYO10, MYO5A, MYO6, MYSM1, MYT1L, N4BP3, NAA15, NAA25, NAA50,
NAAA, NAB1, NACC1, NACC2, NADK, NAE1, NAMPT, NAP1L3, NAPB, NAPEPLD, NAT16, NAV1, NAV3, NBR1, NCAM1, NCAPD3, NCAPH2, NCEH1, NCKAP1, NCLN, NCOA3, NCOA6, NCOA7, NCS1, NDC1,
NDFIP2, NDNF, NDRG2, NDRG3, NDRG4, NDUFA5, NDUFS1, NDUFS2, NDUFS5, NEBL, NECAB1, NECAP1, NECTIN4, NEDD4, NEDD9, NEFL, NEK7, NEMP1, NEO1, NET1, NETO2, NEURL4, NEXMIF, NF1, NF2,
NFAT5, NFATC2IP, NFIA, NFIB, NFIL3, NFYC, NGRN, NHSL1, NIBAN1, NIPSNAP1, NKAPD1, NKTR, NLGN2, NLGN4Y, NLK, NME1-NME2, NME2, NNT, NOAZFP, NOG, NOL4L, NOL9, NOP16, NOS1AP, NOTCH1,
NOVA2, NPNT, NPTN, NPTX1, NPTXR, NR1D2, NR2C2, NR2F2, NR3C1, NR6A1, NRF1, NRGN, NRP1, NRP2, NRXN3, NSD2, NSD3, NSMAF, NSUN2, NT5DC3, NT5E, NTRK3, NUB1, NUCB1, NUDT11,
NUDT16, NUFIP2, NUP210, NUP50, NUP58, NUP62, NUS1, OAS3, OAZ2, OBI1, OGT, OLFM1, ONECUT2, OPTN, ORC2, ORMDL3, OSBPL10, OSBPL5, OSBPL8, OSTC, OSTM1, OTUB1, OTUD6B, OTUD7B, OTULIN,
OTULINL, OVCA2, P2RX5-TAX1BP3, PABIR1, PABIR2, PABPC1L2A, PABPC1L2B, PABPN1, PACS1, PADI2, PAFAH1B1, PAGR1, PAK1, PAK4, PAK6, PALLD, PALM2AKAP2, PARG, PARP14, PASK, PAWR, PBRM1, PCDH1, PCDH10, PCDH17,
PCDH9, PCDHA1, PCDHA10, PCDHA11, PCDHA12, PCDHA13, PCDHA2, PCDHA3, PCDHA4, PCDHA5, PCDHA6, PCDHA7, PCDHA8, PCDHA9, PCDHAC1, PCDHAC2, PCDHB10, PCDHGA1, PCDHGA10, PCDHGA11, PCDHGA12, PCDHGA2, PCDHGA3, PCDHGA4, PCDHGA5,
PCDHGA6, PCDHGA7, PCDHGA8, PCDHGA9, PCDHGB1, PCDHGB2, PCDHGB3, PCDHGB4, PCDHGB5, PCDHGB6, PCDHGB7, PCDHGC3, PCDHGC4, PCDHGC5, PCGF2, PCGF3, PCGF5, PCK1, PCMTD1, PCMTD2, PCNX1, PDCD6-AHRR, PDCD7, PDE10A, PDE12,
PDE1A, PDE3A, PDE4D, PDE4DIP, PDE5A, PDE7A, PDGFB, PDHA1, PDK4, PDLIM1, PDLIM4, PDP1, PDPK1, PDPN, PDPR, PDS5A, PDS5B, PDXK, PEA15, PEAK1, PEAR1, PEDS1-UBE2V1, PEG10, PEG3, PEX14,
PFKP, PFN1, PGAP1, PGAP3, PGK1, PGM2L1, PGRMC1, PHACTR2, PHC2, PHC3, PHF13, PHF2, PHF21A, PHF3, PHF6, PHIP, PHLDB2, PHLPP2, PHTF2, PI15, PIGS, PIK3C2A, PIK3C2B, PIK3R1, PIM1,
PIM3, PIP4K2A, PIP4K2B, PIP5K1C, PITPNA, PITPNB, PITPNM1, PKD1, PKD2, PKIA, PKN3, PKNOX1, PLA2G12A, PLAG1, PLAGL2, PLAT, PLCG2, PLCL1, PLCXD1, PLCXD3, PLEKHA1, PLEKHA2, PLEKHB2, PLP1, PLPP1,
PLPPR2, PLXNA2, PLXNC1, PMEPA1, PNMA2, PNMA8A, PNPO, PNRC1, POC1B, POFUT3, POGLUT3, POLQ, POLR1F, POLR1G, POLR2L, POLR3G, POLR3H, POLR3K, POMT2, POP7, POU2F1, PPARGC1B, PPCS, PPFIA1, PPFIBP1,
PPIC, PPID, PPIF, PPIG, PPIP5K2, PPM1A, PPM1F, PPM1H, PPP1R3E, PPP1R9A, PPP2R1A, PPP2R2D, PPP4R1, PPP6R3, PPTC7, PRC1, PRDM1, PRKAA1, PRKAA2, PRKAB2, PRKACB, PRKAR1B, PRKCA, PRKCD, PRKCE,
PRKD3, PRKX, PRMT2IP, PROCR, PROS1, PROX1, PRP4K, PRPF18, PRPSAP2, PRR14L, PRR7, PRRG1, PRSS23, PRTG, PRUNE2, PRXL2A, PSAP, PSD3, PSIP1, PSMA6, PSMD11, PSMD4, PSME3, PSMG4, PTAR1,
PTBP3, PTCD1, PTCH1, PTDSS1, PTEN, PTGES, PTGFRN, PTP4A1, PTP4A2, PTPN1, PTPN11, PTPN2, PTPN3, PTPN4, PTPN5, PTPN9, PTPRC, PTPRE, PTPRF, PTPRG, PTPRJ, PTTG1, PTTG1IP, PUM2, PURB,
PUS1, PUS7L, PWWP2A, PXDN, PYGO2, QNG1, QSOX2, RAB11FIP1, RAB11FIP2, RAB11FIP5, RAB12, RAB14, RAB18, RAB1A, RAB22A, RAB31, RAB3C, RAB3GAP1, RAB3IP, RAB4A, RAB5IF, RAB6B, RAB8A, RABGAP1, RAC1,
RAD18, RAD23B, RAD51C, RADX, RAF1, RAI1, RAI14, RALA, RALGPS2, RAN, RANBP10, RANBP2, RANGAP1, RAP1A, RAP1B, RAP1GAP2, RAP2A, RAP2B, RAP2C, RAPGEF1, RAPGEFL1, RAPH1, RASAL2, RASGEF1A, RASSF2,
RASSF8, RBAK, RBL2, RBM15B, RBM22, RBM33, RBM39, RBMS2, RBMX, RBPJ, RCAN2, RCC2, RCCD1, RCOR1, RDH10, RDH14, RDX, RECK, REEP3, REEP4, RELL1, RER1, REST, RETREG2, RETREG3,
REV3L, REXO4, RFC1, RFK, RFTN1, RFWD3, RFXAP, RGMB, RGPD5, RGPD6, RGS16, RGS4, RHBDD2, RHBDL3, RHOB, RHOU, RIC1, RIC8A, RIMS3, RIT1, RLIG1, RLIM, RMI2, RMND5A, RNF103,
RNF11, RNF121, RNF125, RNF138, RNF139, RNF146, RNF149, RNF152, RNF166, RNF182, RNF19A, RNF2, RNF214, RNF216, RNF217, RNF24, RNF38, RNF43, RNF44, RNF7, RNGTT, RNMT, RO60, ROBO4, ROCK2,
RORA, RPA1, RPA2, RPIA, RPL13, RPL15, RPL26L1, RPN1, RPRD1A, RPRD1B, RPRD2, RPRML, RPS3, RPS6KA3, RPS6KB2, RPS6KC1, RRAGA, RRBP1, RREB1, RRM2B, RSAD1, RSBN1, RSF1, RTF1, RTF2,
RTL10, RTL6, RTN3, RUBCN, RUFY3, RUNX1, RUNX1T1, RXRA, S1PR1, S1PR2, SACK1H, SACS, SAMD4A, SAP130, SAP18, SAPCD2, SAR1B, SASH1, SATB1, SATB2, SAV1, SBK1, SBNO1, SC5D, SCAF11,
SCAMP1, SCAMP2, SCD, SCD5, SCN3B, SCRN1, SDC1, SDCBP, SEC22C, SEC24A, SEC31A, SEC63, SECISBP2L, SEL1L3, SELENOT, SELENOW, SEMA3D, SEMA4C, SEMA6A, SEMA6B, SEMA6D, SENP1, SEPTIN11, SEPTIN2, SEPTIN3,
SEPTIN8, SEPTIN9, SERBP1, SERINC1, SERTAD2, SERTAD3, SESN3, SETD1B, SETD5, SETD7, SF1, SF3A1, SF3B3, SFN, SFXN1, SGCA, SGK1, SGMS2, SGPL1, SGTA, SH3BGRL2, SH3BP2, SH3BP5L, SH3PXD2A, SH3RF1,
SHANK3, SHISA5, SHISAL1, SHOC2, SIAH2, SIK1, SIK2, SIN3A, SIX4, SKA2, SKIC3, SLAIN2, SLC11A2, SLC16A1, SLC16A9, SLC19A2, SLC1A2, SLC1A3, SLC1A5, SLC20A2, SLC22A23, SLC25A1, SLC25A13, SLC25A22, SLC25A24,
SLC25A37, SLC25A44, SLC26A11, SLC26A2, SLC29A1, SLC29A2, SLC30A1, SLC30A3, SLC31A1, SLC35A1, SLC35A2, SLC35A3, SLC35B4, SLC35E2B, SLC35E3, SLC36A1, SLC37A3, SLC39A10, SLC39A13, SLC41A2, SLC41A3, SLC43A3, SLC44A1, SLC45A4, SLC4A4,
SLC4A7, SLC5A3, SLC6A17, SLC6A6, SLC6A8, SLC71A1, SLC7A1, SLC7A11, SLC7A2, SLC7A5, SLF2, SLFN5, SLITRK4, SLITRK6, SLK, SMAD2, SMAD3, SMAD4, SMAD6, SMAD7, SMAP2, SMARCAD1, SMARCE1, SMC1A, SMC5,
SMCHD1, SMCO4, SMCR8, SMG6, SMG7, SMIM13, SMIM3, SMNDC1, SMYD1, SNAP23, SNAP91, SNCB, SND1, SNIP1, SNPH, SNRK, SNRNP48, SNRPA, SNTB2, SNX11, SNX16, SNX27, SNX30, SNX4, SNX5,
SOAT1, SOCS6, SOD2, SORBS2, SORL1, SORT1, SOX11, SOX12, SOX13, SOX4, SOX5, SOX9, SP1, SPAG7, SPART, SPATA2, SPCS3, SPECC1, SPEN, SPI1, SPIB, SPIN1, SPIRE1, SPOCK2, SPOPL,
SPRED1, SPRING1, SPRYD3, SPTBN1, SPTBN2, SPTLC2, SPTY2D1, SQSTM1, SRD5A1, SREK1, SREK1IP1, SRF, SRGAP2, SRGAP3, SRM, SRP9, SRPRB, SRRM4, SRSF1, SRSF2, SRSF3, SRSF4, SS18, SS18L1, SSBP2,
SSH1, SSH2, SSNA1, SSR1, ST13, ST3GAL1, ST6GALNAC3, ST8SIA4, STARD13, STARD7, STAT5B, STAU1, STAU2, STC1, STC2, STEAP2, STING1, STK38, STK4, STMN3, STMN4, STOX2, STRBP, STRN, STX16,
STX1B, STX3, STX7, STXBP1, STXBP5, STXBP6, STYX, SUCLA2, SUCLG2, SUCO, SUDS3, SUGP2, SUN1, SUN2, SV2A, SYDE1, SYN2, SYNCRIP, SYNGAP1, SYNJ1, SYNJ2, SYNJ2BP, SYNPO, SYNPO2, SYNPO2L,
SYP, SYT1, SYT17, SYT2, SYT4, SYT5, TAB3, TACC1, TAF1, TAF15, TANC1, TANK, TAOK1, TARDBP, TASP1, TATDN2, TAX1BP3, TBC1D13, TBC1D20, TBC1D2B, TBC1D4, TBC1D9, TBX5, TCAIM, TCEAL8,
TCF12, TCF4, TEAD1, TEAD2, TEAD4, TEF, TENM1, TENT4A, TENT4B, TENT5A, TENT5C, TERF2, TET3, TFAM, TFAP2C, TFCP2, TFDP1, TFRC, TGFB2, TGFBI, TGIF2-RAB5IF, TGOLN2, THBD, THRB, THUMPD1,
TIA1, TIAM1, TIE1, TIGAR, TIMCC, TIMM17A, TIMM23B, TIMM23B-AGAP6, TIPRL, TLCD3A, TLCD4, TLNRD1, TM9SF2, TM9SF3, TMBIM6, TMC7, TMCC3, TMED5, TMED9, TMEM126B, TMEM132B, TMEM178B, TMEM237, TMEM245, TMEM33,
TMEM35A, TMEM43, TMEM68, TMEM9, TMEM97, TMEM9B, TMOD2, TMPO, TMTC3, TMTC4, TMX3, TNFAIP3, TNFAIP8, TNFRSF10A, TNFRSF10B, TNFRSF10D, TNFRSF21, TNFSF9, TNKS, TNKS2, TNPO1, TNPO2, TNRC6B, TNRC6C, TNS1,
TNS3, TOB2, TOMM20, TOMM70, TOP2A, TOPBP1, TOR3A, TP53, TP53INP1, TP53INP2, TPBG, TPCN1, TPM1, TPPP, TRAF3, TRAFD1, TRAM2, TRAPPC6B, TRERF1, TRIB1, TRIM11, TRIM33, TRIM36, TRIM41, TRIM56,
TRIM65, TRIM71, TRMT112, TRMT9B, TRPC1, TRPS1, TRUB1, TSC1, TSC22D2, TSLIG3B, TSPAN3, TSPAN5, TTBK2, TTC14, TTC3, TTC33, TUB, TUBB6, TUSC3, TWF1, TWSG1, TXLNA, TXNDC5, TXNL1, UBA2,
UBALD1, UBAP2L, UBE2D2, UBE2G1, UBE2H, UBE2K, UBE2L3, UBE2L6, UBE2N, UBE2Q2, UBE2R2, UBE2V1, UBE2V2, UBE2Z, UBE3B, UBE4A, UBLCP1, UBN2, UBR1, UBR3, UBR4, UBR5, UBXN7, UGGT1, UGT8,
UHMK1, UHRF2, ULK1, UNC5A, UNC5B, UNC5C, UNC80, UNKL, UQCRB, USF1, USF2, USF3, USP11, USP22, USP24, USP31, USP37, USP40, USP42, USP7, UTP14C, VAMP2, VANGL1, VAPA, VAPB,
VAT1, VCF1, VCL, VCPIP1, VDAC1, VEGFA, VEZF1, VGLL4, VHL, VOPP1, VPS13D, VPS37B, VRK1, VTA1, VXN, WASF2, WASF3, WDFY3, WDR1, WDR26, WDR3, WDR37, WDR7, WDR76, WDR82,
WEE1, WIPF2, WNK1, WNT5A, XIAP, XKR8, XPNPEP3, XPO1, XPO7, XPOT, XRN1, YDJC, YEATS2, YIPF4, YLPM1, YPEL5, YRDC, YTHDF1, YWHAG, YWHAH, YWHAQ, YWHAZ, ZBTB18, ZBTB2, ZBTB24,
ZBTB34, ZBTB35, ZBTB39, ZBTB4, ZBTB40, ZBTB41, ZBTB43, ZBTB46, ZBTB5, ZC2HC1A, ZC3H12C, ZC3H7B, ZCCHC2, ZCCHC24, ZDBF2, ZDHHC18, ZDHHC22, ZDHHC23, ZDHHC5, ZDHHC7, ZDHHC9, ZEB1, ZFAND6, ZFHX4, ZFP91,
ZFR, ZFX, ZHX2, ZHX3, ZKSCAN1, ZMAT2, ZMAT3, ZMIZ1, ZMYND11, ZNF106, ZNF12, ZNF207, ZNF211, ZNF217, ZNF226, ZNF248, ZNF264, ZNF275, ZNF280B, ZNF280D, ZNF281, ZNF304, ZNF33B, ZNF367, ZNF445,
ZNF460, ZNF483, ZNF500, ZNF512B, ZNF526, ZNF557, ZNF562, ZNF571, ZNF584, ZNF589, ZNF609, ZNF618, ZNF621, ZNF624, ZNF655, ZNF664, ZNF711, ZNF74, ZNF740, ZNF746, ZNF770, ZNF783, ZNF789, ZNF805, ZNF827,
ZNF84, ZNRF2, ZNRF3, ZSCAN20, ZXDA, ZXDB, ZYG11B, ZZZ3
